Organism: Saccharomyces cerevisiae S288C
Source: Alliance of Genome Resources disease annotations
Evidence codes: IEA electronic annotation

Associated genes (1):
- MSE1 (glutamate--tRNA ligase MSE1): implicated via orthology, IEA based on EARS2 (Hsa)

Disease: combined oxidative phosphorylation deficiency 12
A combined oxidative phosphorylation deficiency characterized by infantile onset of hypotonia and delayed psychomotor development or developmental regression that has material basis in homozygous or compound heterozygous mutation in the EARS2 gene on chromosome 16p12.2.
Identifier: DOID:0111493
Synonyms: COXPD12; EARS2-RELATED CONDITION; EARS2-RELATED DISORDERS; leukoencephalopathy-thalamus and brainstem anomalies-high lactate syndrome; leukoencephalopathy with thalamus and brainstem involvement and high lactate; LTBL
Parent terms: is a autosomal recessive disease; is a combined oxidative phosphorylation deficiency; is a Leukoencephalopathies
